Disease: Vohwinkel syndrome
Species: Rattus norvegicus
Database: Alliance of Genome Resources disease annotations
Description: A syndrome characterized by severe, honeycomb-patterned palmoplantar keratosis, constrictions on the fingers and toes leading to autoamputation and mild to moderate congenital sensorineural hearing loss that has material basis in heterozygous mutation in the GJB2 gene on chromosome 13q12.11.
Identifier: DOID:0111339
Synonyms: congenital deafness with keratopachydermia and constrictions fo fingers and toes; congenital deafness with keratopachydermia and constrictions of fingers and toes; keratoderma hereditarium mutilans; KHM; mutilating keratoderma; mutilating keratoderma of Vohwinkel
Parent terms: is a autosomal dominant disease; is a sensorineural hearing loss; is a syndrome; is a palmoplantar keratosis; is a Congenital Hand Deformities; is a Multiple Abnormalities
Evidence codes: IEA electronic annotation

Associated genes (1):
- Gjb2 (gap junction protein, beta 2): implicated via orthology, IEA based on GJB2 (Hsa)
